Organism: Homo sapiens
Source: CellMarker 2.0
Tissue: Undefined
Condition: normal

Marker genes (2):
- ASCL1 (achaete-scute family bHLH transcription factor 1): company (PMID )
- EOMES (eomesodermin): reported as TBR2; company (PMID )

Cell type: Intermediate progenitor cell, Undefined
